mitochondrial mRNA polyadenylation
Homo sapiens, Gene Ontology annotations

The enzymatic addition of a sequence of 40-60 adenylyl residues at the 3' end of a eukaryotic mitochondrial mRNA primary transcript. Mitochondria contain both stabilizing and destabilizing poly(A) tails.

Identifier: GO:0097222
Parent terms: is a mitochondrial RNA processing
Aspect: biological process
Evidence codes: IDA direct assay; IMP mutant phenotype

Genes annotated directly (4):
- LRPPRC (leucine rich pentatricopeptide repeat containing): involved in, IDA PMID:22661577
- MTPAP (mitochondrial poly(A) polymerase): involved in, IDA PMID:22661577
- SLIRP (SRA stem-loop interacting RNA binding protein): involved in, IMP PMID:22661577
- PNPT1 (polyribonucleotide nucleotidyltransferase 1): involved in, IMP PMID:18083837
